# response to exogenous dsRNA

Organism: Homo sapiens
Source: Harmonizome dataset GO Biological Process Annotations 2025
Set type: biological process
Association: gene-biological process associations from curated gene annotations
Measurement: association by literature curation

Any process that results in a change in state or activity of a cell or an organism (in terms of movement, secretion, enzyme production, gene expression, etc.) as a result of an exogenous double-stranded RNA stimulus. (Gene Ontology, GO_0043330)

Genes (35):
- IFNA4 (interferon alpha 4)
- TLR3 (toll like receptor 3)
- IFNA5 (interferon alpha 5)
- FLOT1 (flotillin 1)
- IFNA10 (interferon alpha 10)
- MAVS (mitochondrial antiviral signaling protein)
- COLEC12 (collectin subfamily member 12)
- MUL1 (mitochondrial E3 ubiquitin protein ligase 1)
- TICAM1 (TIR domain containing adaptor molecule 1)
- IRAK3 (interleukin 1 receptor associated kinase 3)
- DHX9 (DExH-box helicase 9)
- IFNA8 (interferon alpha 8)
- ZCCHC3 (zinc finger CCHC-type containing 3)
- IFNA21 (interferon alpha 21)
- IFNB1 (interferon beta 1)
- PQBP1 (polyglutamine binding protein 1)
- STING1 (stimulator of interferon response cGAMP interactor 1)
- IFNW1 (interferon omega 1)
- CGAS (cyclic GMP-AMP synthase)
- IFNA16 (interferon alpha 16)
- IFNA1 (interferon alpha 1)
- IFNA14 (interferon alpha 14)
- IFNA7 (interferon alpha 7)
- IFNA17 (interferon alpha 17)
- IFIT1 (interferon induced protein with tetratricopeptide repeats 1)
- CAV1 (caveolin 1)
- IFIH1 (interferon induced with helicase C domain 1)
- RIGI (RNA sensor RIG-I)
- RFTN1 (raftlin, lipid raft linker 1)
- IFNA6 (interferon alpha 6)
- IFNE (interferon epsilon)
- RALB (RAS like proto-oncogene B)
- IFNK (interferon kappa)
- SLC3A2 (solute carrier family 3 member 2)
- IFNA2 (interferon alpha 2)

Link: http://amigo.geneontology.org/amigo/term/GO:0043330
